Organism: Homo sapiens
Source: Enrichr library Rare Diseases GeneRIF ARCHS4 Predictions
Set type: genes associated with a disease
Resource: https://www.ncbi.nlm.nih.gov/gene/about-generif

Genes (200):
DYNC1H1, CTNND1, FUS, CTIF, NFE2L1, MOGS, PRRC2A, BAG6, TRIM28, FAM168A, YWHAG, ABL1, ARFGAP1, INPPL1, ILF3, GSK3A, HS6ST1, KDM3B, ANKRD52, LRIG1, AP2B1, ARHGAP35, HTT, RAD23B, HIRA,
UPF1, UBTF, SELENON, VAV2, KDM5C, SLC39A7, LMNB2, ATN1, NEURL4, FMNL2, SLC12A4, FBXL19, RRBP1, CLSTN3, IGF2R, CIC, TF, EIF4G1, NDST1, PIP5K1C, CDC42BPB, KHNYN, ARHGEF11, GLYR1, LAMP1,
TM9SF4, PTPA, TNPO2, MTSS2, GNL1, BTBD2, SPTAN1, SNRNP70, NCOR2, SEC61A1, BCR, CARM1, GTF3C1, MINK1, SENP3, ATXN2L, AP3D1, SRRM2, SBF1, MEGF8, UBFD1, LLGL1, CABIN1, NOMO1, APLP2,
PLEKHM2, DAB2IP, TFE3, BLTP2, SH3BP5L, PTK7, NUCB1, PPP6R2, FADS2, CLIP2, BCL2L2, DCTN1, NOMO2, GLUD1, RUSF1, INTS1, HNRNPUL1, EXOC7, DNAJC5, SMG5, RAB5B, GNA12, CADM4, GIT1, MLLT1,
NELFB, FAM168B, PRKCSH, PPP1R9B, PTPRS, AGT, HYOU1, C2orf72, U2AF2, HNRNPL, LARP1, MAP4, DYNLL2, LSM14B, USP5, PLCG1, SKI, PHRF1, GPR107, KHSRP, ADD1, EEF2, SREBF2, GNAI2, NOP9,
GTF2I, ISY1-RAB43, PTPN23, DDX17, ARHGEF2, AKT1, TIMP2, PPP3R1, ATRN, HDLBP, FKBP10, LASP1, SIN3B, CCAR2, PRRC2B, EPB41L2, DAG1, HNRNPUL2, ARF3, PBX2, TAOK2, SCRN1, SDF4, ZC3H7B, SYNGAP1,
TBC1D9B, WNK1, PCDHGC3, PLXNA1, ACIN1, SLC39A14, LSS, SORT1, SEPTIN9, PRPF8, TJP2, SUPT6H, GNB1, PDZD4, FSCN1, COL18A1, GANAB, NACC2, TMEM63B, PRR12, DYNC1LI2, UBR4, MLEC, BSG, TTYH3,
SCAF1, PTMS, HUWE1, CHD4, PNPLA6, TRIO, DNAJB2, MAP4K4, STRN4, SMARCD1, ATXN7L3, DVL3, CLPTM1, ERF, GTF2IP4, ACAP3, SPTBN1, DGCR2, ZBTB12, LRP1, APP, NACC1, MPRIP, NLGN2, ITM2C

Gene list: Dysembryoplastic neuroepithelial tumor
